# adult antennal lobe projection neuron VM2 adPN

Organism: Drosophila melanogaster
Source: Alliance of Genome Resources curated wild-type expression

Adult uniglomerular antennal lobe projection neuron from the ad neuroblast (ALad1) lineage with dendrites that mainly innervate antennal lobe glomerulus VM2. This is the tenth cell type to be generated post-embryonically by neuroblast ALad1 (Yu et al., 2010). The axons of these neurons innervate a small area at the dorsoposterior edge of the lateral horn. There are around two of these per hemisphere, they fasciculate with the medial antennal lobe tract and they are cholinergic (Yu et al., 2010; Bates et al., 2020).

Genes expressed here (3):
- acj6 (abnormal chemosensory jump 6): (adult stage, in situ reporter) PMID:20808769; (adult stage, immunohistochemistry) PMID:17276922
- Chi (Chip): (adult stage, immunohistochemistry) PMID:17276922
- tup (tailup): (adult stage, immunohistochemistry) PMID:17276922

Identifier: FBbt:00067359
Synonyms: iACT (VM2); mALT (VM2); mAPT (VM2); VM2 adPN; VM2_adPN
Parent terms: is a secondary neuron; is a antennal lobe projection neuron to mushroom body; is a adult antennal lobe projection neuron to lateral horn; is a adult cholinergic neuron; is a adult antennal lobe projection neuron VM2; is a adult uniglomerular antennal lobe projection neuron adPN
